# long-chain fatty acid metabolic process

Organism: Candida albicans SC5314
Source: Gene Ontology annotations
Aspect: biological process
Evidence codes: IBA biological aspect of ancestor

The chemical reactions and pathways involving a long-chain fatty acid. A long-chain fatty acid has an aliphatic tail containing 13 to 22 carbons.

Genes annotated directly: involved in, IBA (6):
- FAA2 (Faa2p)
- FAA2-1 (Faa2-1p)
- FAA2-3 (Faa2-3p)
- FAA21 (medium-chain fatty acid-CoA ligase)
- FAA4 (long-chain fatty acid-CoA ligase)
- FAT1 (long-chain fatty acid transporter)

Further genes annotated to more specific terms (4):
CAALFM_C301940CA, CAALFM_C301950CA, FAS1, FAS2

Identifier: GO:0001676
Synonyms: long-chain fatty acid metabolism
Parent terms: is a fatty acid metabolic process
Child terms with annotated genes: long-chain fatty acid catabolic process (2); long-chain fatty acid biosynthetic process (2)
